# vacuolar transmembrane transport

Organism: Danio rerio
Source: Gene Ontology annotations
Aspect: biological process
Evidence codes: IBA biological aspect of ancestor

The process in which a solute is transported from one side of the vacuolar membrane to the other.

Genes annotated directly (1):
- slc46a3 (solute carrier family 46 member 3): involved in, IBA

Further genes annotated to more specific terms (3):
mfsd1 slc66a1 tmem44

Identifier: GO:0034486
Synonyms: vacuolar membrane transport
Parent terms: is a transmembrane transport
Child terms with annotated genes: amino acid transmembrane export from vacuole (2); transmembrane transport from lysosomal lumen to cytosol (1)
